Organism: Homo sapiens
Source: Enrichr library Rummagene kinases
Set type: gene sets mined from supplementary tables of open-access papers
Resource: https://rummagene.com/

Genes (21):
AKAP5, BRAF, CDC25A, CDC25B, EIF2S1, FHOD1, GIPC1, HNRNPC, HNRNPCL1, HNRNPCL2, HNRNPCL4, KRAS, MAPK8, PATJ, RAC1, RAF1, RALBP1, RASSF2, RICTOR, RPS6KA2, TRIM41

Set: PMC3152897-1755-8794-4-59-S2.XLS-Module2-PRKCA PRKCA
Study: PMC3152897
